Organism: Homo sapiens
Source: Harmonizome dataset GeneRIF Biological Term Annotations
Set type: biological term
Association: gene-biological term associations from literature-supported statements describing functions of genes
Measurement: association by literature curation

Genes (154):
PDIA2, MMP12, CD5, NOD1, TARDBP, PROZ, ERBB4, FTO, PRKN, UTS2, MBL2, TTK, DRD2, ARID1A, OGG1, ADM, SULT1A1, BRAF, VEGFA, APP, MFRP, TTR, CCNB1, VWF, ALOX15,
PER3, IFNG, TIMP2, IL1A, GRIN1, SLC6A3, CD24, STYK1, ADRB1, GUCY2D, COL4A5, PRSS1, SCG5, POLB, PCNA, PTCH1, B2M, ATP2B1, MMP1, HTR1A, RB1, DRD4, CTNNB1, HLA-B, NF1,
F7, MSN, EGLN1, ERCC2, THBD, ABCB1, ADIPOQ, BAX, XRCC3, NLRP7, BRCA1, ITGB3, SST, P2RY12, MMP9, HMOX1, PGM1, SLC6A4, KLK3, BCL2, IL2, CPB2, SSTR5, CCNE1, INS,
EGR4, ATXN3, MMP2, SOD1, HTR2A, JAK2, F5, AKT1, PDYN, ADORA2A, TPH1, EGR2, XPC, TP53, GZMB, CD44, CXCL8, DCDC2, IL33, KIF2C, ATM, EGFR, MICB, NOS3, LGALS13,
TGFB1, ABCG8, APEX1, CST3, APOE, CCL2, IL6, CD14, PSEN1, AQP4, GUCA1A, XRCC1, GLB1, FUCA1, TLR4, PMP22, GSTM1, IL4R, LEP, KRT17, MPO, BLOC1S2, PINK1, SVEP1, VEGFB,
FCGR2B, HIF1A, HLA-DRB1, ERBB2, GAST, GSTT1, APOA1, MGMT, ANKK1, ACP2, PROM1, APH1B, TJP1, ESR2, HBA1, SLC40A1, SLC2A2, ICAM1, IL4, THPO, NPM1, CCN2, TERC, TAP1, TAP2,
SOX17, XIAP, MICA, GHRL

Gene list: tendency
